Set: Adenosine
Species: Homo sapiens
Database: Harmonizome dataset DrugBank Drug Targets
Description: A ribonucleoside composed of a molecule of adenine attached to a ribofuranose moiety via a beta-N(9)-glycosidic bond. (Chemical Entities of Biological Interest Ontology, CHEBI_16335)
Link: http://www.drugbank.ca/drugs/DB00640
Set type: drug
Association: protein-drug associations by manual literature curation
Measurement: association by literature curation

Genes (7):
ADORA2A ADK SLC28A3 ADORA3 ADORA1 ADORA2B ADA
